Organism: Homo sapiens
Source: Rat Genome Database disease ontology annotations
Further genes annotated only to more specific terms: 390
Evidence codes: EXP inferred from experiment; IAGP association of genotype and phenotype; IEP expression pattern; ISO sequence orthology

Genes annotated directly (33):
- NR5A2 (nuclear receptor subfamily 5 group A member 2): EXP from CTD PMID:29515023
- ATP7B (ATPase copper transporting beta): EXP from CTD PMID:17303181
- NECTIN2 (nectin cell adhesion molecule 2): EXP from CTD PMID:29670124
- LEP (leptin): IEP PMID:29089335
- DNAH11 (dynein axonemal heavy chain 11): EXP from CTD PMID:19060911
- CETP (cholesteryl ester transfer protein): EXP from CTD PMID:17952847
- ISL1 (ISL LIM homeobox 1): treatment, ISO PMID:32277945
- APOE (apolipoprotein E): EXP from CTD PMID:25037058; IAGP from ClinVar
- MACO1 (macoilin 1): EXP from CTD PMID:19060911
- CYP2C19 (cytochrome P450 family 2 subfamily C member 19): treatment, IAGP PMID:36601065
- LEPR (leptin receptor): EXP from CTD PMID:20567778; ISO PMID:26537785
- ANGPTL4 (angiopoietin like 4): EXP from CTD PMID:17322881
- TOMM40 (translocase of outer mitochondrial membrane 40): EXP from CTD PMID:29670124
- PML (PML nuclear body scaffold): EXP from CTD PMID:32929351
- LPL (lipoprotein lipase): EXP from CTD PMID:17952847
- PLTP (phospholipid transfer protein): EXP from CTD PMID:17952847
- PEX11A (peroxisomal biogenesis factor 11 alpha): EXP from CTD PMID:30585412
- APOB (apolipoprotein B): EXP from CTD PMID:18230960
- PPARA (peroxisome proliferator activated receptor alpha): EXP from CTD PMID:16168052
- ABCG5 (ATP binding cassette subfamily G member 5): EXP from CTD PMID:19060911
- HP (haptoglobin): EXP from CTD PMID:16597321
- NEIL1 (nei like DNA glycosylase 1): EXP from CTD PMID:16446448
- BCL3 (BCL3 transcription coactivator): EXP from CTD PMID:29670124
- MIR222 (microRNA 222): EXP from CTD PMID:34862716
- TLR2 (toll like receptor 2): ISO PMID:23295061
- RARA (retinoic acid receptor alpha): EXP from CTD PMID:32929351
- KLF14 (KLF transcription factor 14): EXP from CTD PMID:29632379
- PPARG (peroxisome proliferator activated receptor gamma): EXP from CTD PMID:16168052
- RBP4 (retinol binding protein 4): disease progression, IEP PMID:22426023
- NADSYN1 (NAD synthetase 1): susceptibility, IAGP PMID:24073860
- AHR (aryl hydrocarbon receptor): EXP from CTD PMID:21890736
- LDLR (low density lipoprotein receptor): EXP from CTD PMID:20530721; IAGP from ClinVar PMID:10066037; IAGP from ClinVar PMID:10338098; 23 more
- VNN1 (vanin 1): EXP from CTD PMID:17873875

Disease: Dyslipidemias
Abnormalities in the serum levels of LIPIDS, including overproduction or deficiency. Abnormal serum lipid profiles may include high total CHOLESTEROL, high TRIGLYCERIDES, low HIGH DENSITY LIPOPROTEIN CHOLESTEROL, and elevated LOW DENSITY LIPOPROTEIN CHOLESTEROL.
Identifier: DOID:9003370
Synonyms: Dyslipidemia; Dyslipoproteinemia; Dyslipoproteinemias
Parent terms: is a lipid metabolism disorder
Child terms with annotated genes: hypocholesteremia (3); familial hyperlipidemia (400); hypolipoproteinemia (16); Smith-Lemli-Opitz syndrome (4); sea-blue histiocytosis (1); Dysbetalipoproteinemia due to Defect in Apolipoprotein E-d (1)
